# PI3K Cascade

Organism: Rattus norvegicus
Source: Reactome, Enrichment Map gene sets
Note: members projected from human orthologs

Genes (43):
- Akt2 (AKT serine/threonine kinase 2)
- Fgf1 (fibroblast growth factor 1)
- Fgf10 (fibroblast growth factor 10)
- Fgf16 (fibroblast growth factor 16)
- Fgf17 (fibroblast growth factor 17)
- Fgf18 (fibroblast growth factor 18)
- Fgf19 (fibroblast growth factor 19)
- Fgf2 (fibroblast growth factor 2)
- Fgf20 (fibroblast growth factor 20)
- Fgf22 (fibroblast growth factor 22)
- Fgf23 (fibroblast growth factor 23)
- Fgf3 (fibroblast growth factor 3)
- Fgf4 (fibroblast growth factor 4)
- Fgf5 (fibroblast growth factor 5)
- Fgf6 (fibroblast growth factor 6)
- Fgf7 (fibroblast growth factor 7)
- Fgf8 (fibroblast growth factor 8)
- Fgf9 (fibroblast growth factor 9)
- Fgfr1 (Fibroblast growth factor receptor 1)
- Fgfr2 (fibroblast growth factor receptor 2)
- Fgfr3 (fibroblast growth factor receptor 3)
- Fgfr4 (fibroblast growth factor receptor 4)
- Flt3 (Fms related receptor tyrosine kinase 3)
- Frs2 (fibroblast growth factor receptor substrate 2)
- Gab1 (GRB2-associated binding protein 1)
- Gab2 (GRB2-associated binding protein 2)
- Grb2 (growth factor receptor bound protein 2)
- Irs1 (insulin receptor substrate 1)
- Irs2 (insulin receptor substrate 2)
- Kl (Klotho)
- Klb (klotho beta)
- Pde3b (phosphodiesterase 3B)
- Pdpk1 (3-phosphoinositide dependent protein kinase-1)
- Pik3c3 (phosphatidylinositol 3-kinase, catalytic subunit type 3)
- Pik3ca (phosphatidylinositol-4,5-bisphosphate 3-kinase, catalytic subunit alpha)
- Pik3cb (phosphatidylinositol-4,5-bisphosphate 3-kinase, catalytic subunit beta)
- Pik3r1 (phosphoinositide-3-kinase regulatory subunit 1)
- Pik3r2 (phosphoinositide-3-kinase regulatory subunit 2)
- Pik3r4 (phosphoinositide-3-kinase, regulatory subunit 4)
- Ptpn11 (protein tyrosine phosphatase, non-receptor type 11)
- Them4 (thioesterase superfamily member 4)
- Tlr9 (toll-like receptor 9)
- Trib3 (tribbles pseudokinase 3)

Identifier: 10184161
